Organism: Xenopus tropicalis
Source: Alliance of Genome Resources disease annotations
Evidence codes: IEA electronic annotation

Associated genes (1):
- pex6 (peroxisomal biogenesis factor 6): implicated via orthology, IEA based on PEX6 (Hsa)

Disease: peroxisome biogenesis disorder 4A
A Zellweger syndrome that has material basis in homozygous or compound heterozygous mutation in the PEX6 gene on chromosome 6p21.1.
Identifier: DOID:0080479
Synonyms: PBD4A; PEROXISOME BIOGENESIS DISORDER 4A (ZELLWEGER); peroxisome biogenesis disorder, complementation group 4
Parent terms: is a peroxisomal biogenesis disorder; is a Zellweger syndrome
